GO term: IRE1-RACK1-PP2A complex
Species: Bos taurus
Database: Gene Ontology annotations
Description: A protein complex consisting of IRE1 (Inositol-requiring enzyme-1), RACK1 (Receptor of activated protein kinase C 1, GNB2L1) and PP2A (protein phosphatase 2A). RACK1 acts as an adaptor to bridge an interaction between IRE1 and PP2A.
Identifier: GO:1990630
Parent terms: is a protein-containing complex
Aspect: cellular component
Evidence codes: IEA electronic annotation

Genes annotated directly (1):
- ERN1 (endoplasmic reticulum to nucleus signaling 1): part of, IEA
